Organism: Homo sapiens
Source: Probes & Drugs

Targets (4):
- JAK2 (Janus kinase 2): biochemical pActivity 7.75
- JAK1 (Janus kinase 1): covalent; biochemical pActivity 7.61
- JAK3 (Janus kinase 3): covalent; biochemical pActivity 8.89
- TTK (TTK protein kinase): covalent; biochemical pActivity 7.54

Compound: PD138768
